Organism: Homo sapiens
Source: KEA3, HIPPIE library
Content: binding partners from HIPPIE

Interacting proteins (8):
- CDKL1 (cyclin dependent kinase like 1)
- DNMT1 (DNA methyltransferase 1)
- FKBP5 (FKBP prolyl isomerase 5)
- HSP90AA1 (heat shock protein 90 alpha family class A member 1)
- HSP90AB1 (heat shock protein 90 alpha family class B member 1)
- MYO18A (myosin XVIIIA)
- RHOU (ras homolog family member U)
- ZNF703 (zinc finger protein 703)

Kinase: CDKL4 (cyclin dependent kinase like 4)
